Relations of Homo sapiens OTUD6B in MSigDB transcription factor motif sets, through Pathway Commons

OTUD6B has its expression controlled by NRF1.